Organism: Rattus norvegicus
Source: Gene Ontology annotations
Aspect: biological process
Evidence codes: IEA electronic annotation; ISO sequence orthology

Genes annotated directly (1):
- Ttc8 (tetratricopeptide repeat domain 8): involved in, IEA; ISO

Further genes annotated to more specific terms (2):
Irx4, Wnt8a

GO term: establishment of anatomical structure orientation
The process that determines the orientation of an anatomical structure with reference to an axis.
Identifier: GO:0048560
Parent terms: is a axis specification; part of anatomical structure morphogenesis
Child terms with annotated genes: establishment of animal organ orientation (2)
